Medicago truncatula: curated Gene Ontology annotations
Source: UniProt-GOA
Evidence codes: EXP inferred from experiment; IDA direct assay; IEP expression pattern; IMP mutant phenotype; IPI physical interaction; ISS sequence or structural similarity; NAS non-traceable author statement

Golgi membrane (cellular component, GO:0000139)
- RDN2 (Hydroxyproline O-arabinosyltransferase RDN2): located in, ISS
- RDN1 (Hydroxyproline O-arabinosyltransferase RDN1): located in, EXP PMID:28592666

apical plasma membrane (cellular component, GO:0016324)
- FLOT4 (Flotillin-like protein 4): located in, IDA PMID:20018678
- FLOT2 (Flotillin-like protein 2): located in, IDA PMID:20018678

apoplast (cellular component, GO:0048046)
- SBT (Subtilisin-like protease): located in, ISS
- KPI104 (Kunitz type trypsin inhibitor 104): located in, IDA PMID:23662629
- KPI106 (Kunitz type trypsin inhibitor 106): located in, IDA PMID:23662629
- SCP1 (Serine carboxypeptidase 1): located in, IDA PMID:23662629

chloroplast stroma (cellular component, GO:0009570)
- TPS4 (Tricyclene synthase TPS4, chloroplastic): located in, IDA PMID:15660362

cytoplasm (cellular component, GO:0005737)
- MTR_2g018260 (Eukaryotic translation initiation factor 4E-1): located in, ISS
- CAD2 (Cinnamoyl-CoA reductase CAD2): located in, ISS
- LB8 (Leghemoglobin 8): located in, IDA (exists during nodulation) PMID:29868087
- ATG4 (Cysteine protease ATG4): located in, ISS
- CCR1 (Cinnamoyl-CoA reductase 1): located in, ISS
- VPY (Protein VAPYRIN): located in, IDA PMID:19912567; located in, IDA PMID:21223389
- CCR2 (Cinnamoyl-CoA reductase 2): located in, ISS
- VPYL (Protein VAPYRIN-LIKE): located in, ISS
- Glb1-2 (Anaerobic nitrite reductase Glb1-2): located in, ISS
- NOOT2 (BTB/POZ domain and ankyrin repeat-containing protein NOOT2): located in, ISS
- RAM1 (GRAS family protein RAM1): located in, ISS
- Q6E2Z6 (1-Cys peroxiredoxin): located in, ISS
- NOOT1 (BTB/POZ domain and ankyrin repeat-containing protein NOOT1): located in, ISS
- Glb1-3 (Anaerobic nitrite reductase Glb1-3): located in, ISS
- CAS31 (Dehydrin CAS31): located in, IDA (exists during nodulation) PMID:29868087

endoplasmic reticulum (cellular component, GO:0005783)
- NSP2 (Protein NODULATION SIGNALING PATHWAY 2): located in, EXP PMID:15961668

endoplasmic reticulum membrane (cellular component, GO:0005789)
- CYP81E7 (Isoflavone 2'-hydroxylase): located in, EXP PMID:14617078
- CYP81E9 (Isoflavone 3'-hydroxylase): located in, EXP PMID:14617078
- FAAH (Fatty acid amide hydrolase): located in, ISS
- CRE1 (Histidine kinase CRE1): located in, ISS

extracellular region (cellular component, GO:0005576)
- SBT: located in, ISS
- KPI104: located in, IDA PMID:23662629
- KPI106: located in, IDA PMID:23662629
- KPI111 (Kunitz type trypsin inhibitor 111): located in, ISS
- SCP1: located in, IDA PMID:23662629

lysosome (cellular component, GO:0005764)
- CP (Pro-cathepsin H): located in, ISS

nuclear membrane (cellular component, GO:0031965)
- CNGC15B (Protein CNGC15b): located in, IDA PMID:27230377
- DMI1 (Ion channel DMI1): located in, EXP PMID:27230377
- CNGC15C (Protein CNGC15c): located in, EXP PMID:27230377
- NSP2: located in, EXP PMID:15961668
- CNGC15A (Protein CNGC15a): located in, IDA PMID:27230377

nuclear speck (cellular component, GO:0016607)
- RBP1 (RNA-binding protein 1): located in, EXP PMID:15037734

nucleus (cellular component, GO:0005634)
- CYCLOPS (Protein CYCLOPS): located in, IDA PMID:17722695; located in, IDA PMID:21787150
- MTR_2g018260: located in, ISS
- ERN2 (Ethylene-responsive transcription factor ERN2): located in, IDA PMID:23077241; located in, IDA PMID:17827349
- MTR_1g090807 (C2 NT-type domain-containing protein): part of, IDA PMID:18621693
- RAD1 (GRAS family protein RAD1): located in, ISS
- LB8: located in, ISS
- CCS52A (B-type cell cycle switch protein ccs52A): located in, EXP PMID:12953113
- LB6 (Leghemoglobin 6): located in, ISS
- ERN3 (Ethylene-responsive transcription factor ERN3): located in, IDA PMID:17827349
- VPY: located in, IDA PMID:21223389; located in, IDA PMID:19912567
- MtrDRAFT_AC148918g15v1 (Putative N(6)-adenosine-methyltransferase MT-A70-like): located in, ISS
- CCAMK (Calcium and calcium/calmodulin-dependent serine/threonine-protein kinase DMI-3): located in, EXP PMID:17722695
- VPYL: located in, ISS
- Glb1-2: located in, ISS
- NOOT2: located in, ISS
- ERN1 (Ethylene-responsive transcription factor ERN1): located in, IDA PMID:23077241; located in, IDA PMID:17827349
- RAM1: located in, IDA PMID:23122845
- DELLA2 (DELLA protein 2): located in, ISS
- LB1 (Leghemoglobin 1): located in, ISS
- Q6E2Z6: located in, ISS
- TF80 (GRAS family protein TF80): located in, ISS
- NOOT1: located in, ISS
- Glb1-3: located in, ISS
- DELLA1 (DELLA protein 1): located in, IDA PMID:24297892

periarbuscular membrane (cellular component, GO:0085042)
- PT8 (Low affinity inorganic phosphate transporter 8): located in, IDA PMID:25841038
- STR2 (ABC transporter G family member STR2): located in, IDA PMID:20453115
- VPY: located in, IDA PMID:26234213
- AMT2-3 (Ammonium transporter 2 member 3): located in, IDA PMID:25841038
- EX70I (Exocyst complex component EXO70I): located in, IDA PMID:26234213
- STR (ABC transporter G family member STR): located in, IDA PMID:20453115
- PT4 (Low affinity inorganic phosphate transporter 4): located in, IDA PMID:12368495

plasma membrane (cellular component, GO:0005886)
- NFP (Serine/threonine receptor-like kinase NFP): located in, IDA PMID:25351493
- PT8: located in, EXP PMID:25841038
- AMT2-5 (Ammonium transporter 2 member 5): located in, ISS
- STR2: located in, EXP PMID:20453115
- N3 (Bidirectional sugar transporter N3): located in, ISS; located in, ISS PMID:21107422
- PUB1 (U-box domain-containing protein 1): located in, IDA PMID:20971894
- VPY: located in, EXP PMID:26234213
- LYK3 (LysM domain receptor-like kinase 3): located in, IDA PMID:20971894; located in, IDA PMID:25351493
- VPYL: located in, ISS
- NOOT2: located in, ISS
- FLOT1 (Flotillin-like protein 1): located in, ISS
- FLOT6 (Flotillin-like protein 6): located in, ISS
- AMT2-3: located in, EXP PMID:25841038
- EX70I: located in, EXP PMID:26234213
- FLOT4: located in, IDA PMID:20018678
- STR: located in, EXP PMID:20453115
- NOOT1: located in, ISS
- FLOT2: located in, ISS; located in, IDA PMID:20018678
- FAAH: located in, ISS
- AMT2-4 (Ammonium transporter 2 member 4): located in, ISS
- FLOT3 (Flotillin-like protein 3): located in, ISS

pyrroline-5-carboxylate reductase complex (cellular component, GO:1902792)
- MTR_7g090160 (Pyrroline-5-carboxylate reductase): part of, IDA PMID:26579138

symbiosome (cellular component, GO:0043659)
- ENOD8 (GDSL esterase/lipase ENOD8): located in, EXP PMID:14760646; located in, EXP PMID:18321186
- ENOD16 (Early nodulin-16): located in, EXP PMID:14760646

vacuolar lumen (cellular component, GO:0005775)
- NFP: located in, IDA PMID:25351493
- LYK3: located in, IDA PMID:25351493

vacuole (cellular component, GO:0005773)
- CP: located in, ISS

11-oxo-beta-amyrin catabolic process (biological process, GO:1902382)
- CYP72A63 (11-oxo-beta-amyrin 30-oxidase): involved in, IDA PMID:22128119

L-histidine biosynthetic process (biological process, GO:0000105)
- HISN3 (1-(5-phosphoribosyl)-5-[(5-phosphoribosylamino)methylideneamino] imidazole-4-carboxamide isomerase HISN3, chloroplastic): involved in, IDA PMID:39186852; involved in, IMP PMID:39186852

N-acylethanolamine metabolic process (biological process, GO:0070291)
- FAAH: involved in, IDA PMID:16624618

ammonium transmembrane transport (biological process, GO:0072488)
- AMT2-4: involved in, IDA PMID:25841038

arbuscular mycorrhizal association (biological process, GO:0036377)
- CYCLOPS: involved in, IMP PMID:21692638
- PT8: involved in, IEP PMID:25841038; involved in, IMP PMID:25841038
- CNGC15B: involved in, IMP PMID:27230377
- STR2: involved in, IMP PMID:20453115
- SBT: involved in, ISS
- KPI104: involved in, IMP PMID:23662629
- PUB1: involved in, IEP PMID:26839127; involved in, IMP PMID:26839127
- VPY: involved in, IMP PMID:19912567; involved in, IMP PMID:21223389
- KPI106: involved in, IMP PMID:23662629
- AMT2-3: involved in, IMP PMID:25841038
- EX70I: involved in, IMP PMID:26234213
- RAM2 (Glycerol-3-phosphate acyltransferase RAM2): involved in, IMP PMID:23122843
- RAM1: involved in, IMP PMID:25971550; involved in, IMP PMID:26511916; involved in, IMP PMID:23122845
- DELLA2: involved in, IMP PMID:24297892
- CNGC15A: involved in, IMP PMID:27230377
- STR: involved in, IMP PMID:20453115
- SCP1: involved in, IMP PMID:23662629
- ENOD40-1 (Early nodulin-40-1): acts upstream of or within positive effect, IMP PMID:11752473
- DELLA1: involved in, IMP PMID:26511916; involved in, IMP PMID:24297892
- PT4: involved in, IMP PMID:12368495; involved in, IMP PMID:25841038

cellular response to nitrogen levels (biological process, GO:0043562)
- PT8: involved in, IMP PMID:25841038
- PT4: involved in, IMP PMID:25841038

cellular response to phosphate starvation (biological process, GO:0016036)
- DELLA2: involved in, IEP PMID:24297892
- DELLA1: involved in, IEP PMID:24297892
- PT4: involved in, IEP PMID:26476189; involved in, IMP PMID:26476189

chitin catabolic process (biological process, GO:0006032)
- CHIT5B (Class V chitinase CHIT5b): involved in, IDA PMID:27383628
- CHIT5A (Class V chitinase CHIT5a): involved in, IDA PMID:27383628

cytoplasmic stress granule disassembly (biological process, GO:0035617)
- PM25 (SMP domain-containing protein): involved in, IDA PMID:20002332

defense response to bacterium (biological process, GO:0042742)
- A7KHA7 (Late nodulin domain-containing protein): involved in, IDA PMID:33972675

defense response to fungus (biological process, GO:0050832)
- CHIT5B: involved in, IDA PMID:27383628
- CHIT5A: involved in, IDA PMID:27383628

defense response to virus (biological process, GO:0051607)
- MTR_2g018260: involved in, ISS

detection of phosphate ion (biological process, GO:0010247)
- RAM1: involved in, IMP PMID:26511916
- PT4: involved in, IMP PMID:26476189

gibberellic acid mediated signaling pathway (biological process, GO:0009740)
- DELLA2: involved in, ISS
- DELLA1: involved in, IMP PMID:24297892

glycoprotein biosynthetic process (biological process, GO:0009101)
- NFP: involved in, IDA PMID:16723404

glycyrrhetinate biosynthetic process (biological process, GO:1902386)
- CYP72A63: involved in, IDA PMID:22128119

lateral root formation (biological process, GO:0010311)
- PT4: involved in, IMP PMID:26476189

lignin biosynthetic process (biological process, GO:0009809)
- CCR1: acts upstream of or within, IMP PMID:20876124
- CCR2: acts upstream of or within, IMP PMID:20876124

negative regulation of DNA-templated transcription (biological process, GO:0045892)
- ERN3: involved in, IDA PMID:17827349

negative regulation of lateral root development (biological process, GO:1901332)
- P0DKI8 (Peptide encoded by miPEP171b): involved in, IDA PMID:25807486

nitrate assimilation (biological process, GO:0042128)
- MTR_1g009200 (Peptide/nitrate transporter plant): involved in, IMP PMID:22858636

nodulation (biological process, GO:0009877)
- CYCLOPS: involved in, IMP PMID:21787150; involved in, IMP PMID:21692638
- NFP: involved in, IEP PMID:22874912; involved in, IEP PMID:16844829; involved in, IEP PMID:25351493
- ERN2: involved in, IMP PMID:23077241; involved in, IMP PMID:27208242; involved in, IMP PMID:17827349
- Glb1-1 (Anaerobic nitrite reductase Glb1-1): involved in, IEP PMID:32003030
- CNGC15B: involved in, IMP PMID:27230377
- NFH1 (Nod factor hydrolase protein 1): involved in, IMP PMID:29367305
- STR2: NOT involved in, IMP PMID:20453115
- ERN3: involved in, IMP PMID:17827349
- PUB1: involved in, IEP PMID:20971894; involved in, IEP PMID:26839127; involved in, IMP PMID:20971894
- VPY: involved in, IMP PMID:21223389
- LYK3: involved in, IEP PMID:20971894; involved in, IEP PMID:25351493; involved in, IMP PMID:12947035
- CCAMK: involved in, IEP PMID:22874912; involved in, IMP PMID:22874912
- NOOT2: involved in, IMP PMID:30026291
- ERN1: involved in, IMP PMID:23077241; involved in, IMP PMID:27208242; involved in, IMP PMID:17449807
- EX70I: NOT involved in, IMP PMID:26234213
- FLOT4: involved in, IMP PMID:20018678
- CNGC15A: involved in, IMP PMID:27230377
- STR: NOT involved in, IMP PMID:20453115
- NOOT1: involved in, IMP PMID:30026291; involved in, IMP PMID:23136374
- ENOD40-1: acts upstream of or within positive effect, IDA PMID:10521525; acts upstream of or within positive effect, IDA PMID:11038563; acts upstream of or within positive effect, IMP PMID:17452749
- FLOT2: involved in, IMP PMID:20018678
- CAS31: involved in, IMP PMID:29868087
- ENOD40-2 (Early nodulin-40-2): involved in, IEP PMID:17452749; acts upstream of or within positive effect, IMP PMID:17452749

organ induction (biological process, GO:0001759)
- ENOD40-1: acts upstream of or within positive effect, IMP (happens during response to symbiotic bacterium) PMID:17452749; acts upstream of or within positive effect, IMP (happens during response to symbiotic bacterium) PMID:10521525
- ENOD40-2: acts upstream of or within positive effect, IMP (happens during response to symbiotic bacterium) PMID:17452749

phenylpropanoid biosynthetic process (biological process, GO:0009699)
- CCR1: involved in, IDA PMID:20876124
- CCR2: involved in, IDA PMID:20876124

phosphate ion transport (biological process, GO:0006817)
- PT8: involved in, IMP PMID:25841038
- PT4: involved in, IDA PMID:12368495; involved in, IMP PMID:12368495

positive gravitropism (biological process, GO:0009958)
- NGR (Protein NEGATIVE GRAVITROPIC RESPONSE OF ROOTS): involved in, IMP PMID:27748769

positive regulation of DNA-templated transcription (biological process, GO:0045893)
- ERN2: involved in, IDA PMID:17827349
- ERN1: involved in, IDA PMID:17827349

positive regulation of defense response to oomycetes (biological process, GO:1902290)
- NFP: involved in, IMP PMID:23432463

positive regulation of miRNA transcription (biological process, GO:1902895)
- P0DKI8: involved in, IDA (has input RNAcentral:URS00002DD39F_3702) PMID:25807486

positive regulation of transcription by RNA polymerase II (biological process, GO:0045944)
- DELLA2: involved in, IMP PMID:24297892
- DELLA1: involved in, IMP PMID:24297892

protein autophosphorylation (biological process, GO:0046777)
- NORK (Nodulation receptor kinase): involved in, IDA PMID:26839127
- LYK3: involved in, IDA PMID:20971894

protein hexamerization (biological process, GO:0034214)
- ARGAH (Arginase, mitochondrial): involved in, IDA PMID:32754173

protein stabilization (biological process, GO:0050821)
- PM25: involved in, IDA PMID:20002332; involved in, EXP PMID:20002332

regulation of DNA-templated transcription (biological process, GO:0006355)
- RAM1: involved in, IMP PMID:23122845

regulation of defense response to fungus (biological process, GO:1900150)
- NFP: involved in, IMP PMID:23432463

regulation of transcription by RNA polymerase II (biological process, GO:0006357)
- RAM1: involved in, IMP PMID:26511916
- DELLA1: involved in, IMP PMID:26511916

response to ammonium ion (biological process, GO:0060359)
- Glb1-2: involved in, IEP PMID:33329665

response to cadmium ion (biological process, GO:0046686)
- LB6: involved in, IEP PMID:24151304
- LB1: involved in, IEP PMID:24151304

response to cold (biological process, GO:0009409)
- CAS31: involved in, IEP PMID:18218976

response to heat (biological process, GO:0009408)
- CAS31: involved in, IMP (happens during nodulation) PMID:29868087

response to herbivore (biological process, GO:0080027)
- TPS4: involved in, IEP PMID:15660362

response to hypoxia (biological process, GO:0001666)
- Glb1-2: involved in, IEP PMID:33329665

response to jasmonic acid (biological process, GO:0009753)
- TPS4: involved in, IEP PMID:15660362

response to molecule of bacterial origin (biological process, GO:0002237)
- NFP: involved in, IMP PMID:12753588
- PUB1: involved in, IEP PMID:20971894
- VPY: involved in, IEP PMID:21223389

response to nematode (biological process, GO:0009624)
- CCS52A: involved in, IEP PMID:12437298; involved in, IMP PMID:12437298
- ENOD40-1: involved in, IEP PMID:12437298; involved in, IMP PMID:12437298

response to nitrate (biological process, GO:0010167)
- Glb1-2: involved in, IEP PMID:33329665

response to nitric oxide (biological process, GO:0071731)
- Glb1-1: involved in, IEP PMID:32003030
- Glb1-2: involved in, IEP PMID:32003030
- GLB3-2 (Group 2 truncated hemoglobin 3-2): involved in, IEP PMID:32003030
- LB1: involved in, IEP PMID:32003030
- Glb1-3: involved in, IEP PMID:32003030
- GLB3-1 (Group 2 truncated hemoglobin 3-1): involved in, IEP PMID:32003030

response to nutrient (biological process, GO:0007584)
- RAM1: involved in, IMP PMID:26511916

response to symbiotic bacterium (biological process, GO:0009609)
- Glb1-1: involved in, IEP PMID:32003030
- PUB1: involved in, IEP PMID:20971894; involved in, IEP PMID:26839127
- VPY: involved in, IEP PMID:21223389; involved in, IEP PMID:19912567; involved in, IMP PMID:21223389
- LYK3: involved in, IEP PMID:20971894; involved in, IMP PMID:12947035
- Glb1-2: involved in, IEP PMID:33329665
- EX70I: involved in, IEP PMID:26234213
- ENOD40-1: involved in, IEP PMID:7957074; acts upstream of or within positive effect, IMP PMID:17452749; acts upstream of or within positive effect, IMP PMID:10521525
- ENOD40-2: acts upstream of or within positive effect, IMP PMID:17452749

response to symbiotic fungus (biological process, GO:0009610)
- LEC6 (Lectin 6): involved in, IEP PMID:16134889
- LEC9 (Lectin 9): involved in, IEP PMID:16134889
- LEC7 (Lectin 7): involved in, IEP PMID:16134889
- PT8: involved in, IEP PMID:25841038
- RAD1: involved in, IEP PMID:26511916
- AMT2-5: involved in, IEP PMID:25841038; involved in, IEP PMID:26511916
- STR2: involved in, IEP PMID:20453115
- LEC10 (Lectin 10): involved in, IEP PMID:16134889
- SBT: involved in, IEP PMID:12953114
- LEC5 (Lectin 5): involved in, IEP PMID:16134889; involved in, IEP PMID:26511916
- KPI104: involved in, IEP PMID:12744459; involved in, IEP PMID:23662629
- BCP1A (Blue copper protein 1a): involved in, IEP PMID:20687807; involved in, IEP PMID:26511916
- LEC8 (Lectin 8): involved in, IEP PMID:16134889
- PUB1: involved in, IEP PMID:26839127; involved in, IDA PMID:20971894
- VPY: involved in, IEP PMID:19912567; involved in, IEP PMID:21223389; involved in, IEP PMID:26511916
- VPYL: NOT involved in, IEP PMID:19912567
- KPI106: involved in, IEP PMID:23662629
- LEC11 (Lectin 11): involved in, IEP PMID:16134889
- AMT2-3: involved in, IEP PMID:25841038
- EX70I: involved in, IEP PMID:26511916; involved in, IEP PMID:26234213
- RAM2: involved in, IEP PMID:26511916
- RAM1: involved in, IEP PMID:26511916
- DELLA2: involved in, IEP PMID:24297892
- TF80: involved in, IEP PMID:26511916
- STR: involved in, IEP PMID:20453115; involved in, IEP PMID:26511916
- SCP1: involved in, IEP PMID:26511916; involved in, IEP PMID:23662629
- ENOD40-1: acts upstream of or within positive effect, IMP PMID:11752473
- AMT2-4: involved in, IEP PMID:25841038; involved in, IEP PMID:26511916
- BCP1B (Blue copper protein 1b): involved in, IEP PMID:20687807; involved in, IEP PMID:26511916
- DELLA1: involved in, IEP PMID:24297892
- PT4: involved in, IEP PMID:20687807; involved in, IEP PMID:25841038; involved in, IEP PMID:26511916

response to water deprivation (biological process, GO:0009414)
- CAS31: involved in, IMP (happens during nodulation) PMID:29868087

response to wounding (biological process, GO:0009611)
- TPS4: involved in, IEP PMID:15660362

root development (biological process, GO:0048364)
- FLOT3: involved in, IMP PMID:20018678

root morphogenesis (biological process, GO:0010015)
- MTR_1g009200: involved in, IMP PMID:22858636

saponin biosynthetic process (biological process, GO:0016135)
- CYP72A68 (Cytochrome P450 72A68): involved in, IDA PMID:23378447
- CYP72A67 (Cytochrome P450 716A67): involved in, IDA PMID:26079384
- CYP716A12 (Beta-amyrin 28-monooxygenase): involved in, IDA PMID:23378447; involved in, IDA PMID:22039103; involved in, IDA PMID:21821776

stipule development (biological process, GO:0010865)
- NOOT1: involved in, IMP PMID:23136374

translational initiation (biological process, GO:0006413)
- MTR_2g018260: involved in, ISS

transmembrane transport (biological process, GO:0055085)
- PT8: involved in, IDA PMID:25841038
- PT4: involved in, IDA PMID:12368495

(E)-beta-ocimene synthase activity (molecular function, GO:0034768)
- TPS4: enables, EXP PMID:19249223

1-(5-phosphoribosyl)-5-[(5-phosphoribosylamino)methylideneamino]imidazole-4-carboxamide isomerase activity (molecular function, GO:0003949)
- HISN3: enables, IDA PMID:39186852; enables, IMP PMID:39186852

4'-methoxyisoflavone 2'-hydroxylase activity (molecular function, GO:0047957)
- CYP81E7: enables, EXP PMID:14617078

DNA-binding transcription factor activity (molecular function, GO:0003700)
- RAM1: enables, IMP PMID:26511916

N-(long-chain-acyl)ethanolamine deacylase activity (molecular function, GO:0047412)
- FAAH: enables, IDA PMID:16624618

NAD+-protein-aspartate ADP-ribosyltransferase activity (molecular function, GO:0140806)
- PARP3 (Protein ADP-ribosyltransferase PARP3): enables, ISS

NAD+-protein-glutamate ADP-ribosyltransferase activity (molecular function, GO:0140807)
- PARP3: enables, ISS

RNA binding (molecular function, GO:0003723)
- MTR_2g018260: enables, ISS

agmatinase activity (molecular function, GO:0008783)
- ARGAH: enables, ISS

agmatine deiminase activity (molecular function, GO:0047632)
- AIH (Agmatine deiminase): enables, ISS

ammonium channel activity (molecular function, GO:0008519)
- AMT2-4: enables, IDA PMID:25841038

arginase activity (molecular function, GO:0004053)
- ARGAH: enables, IDA PMID:32754173

beta-amyrin 28-monooxygenase activity (molecular function, GO:0102373)
- CYP716A12: enables, EXP PMID:21821776; enables, EXP PMID:22039103; enables, EXP PMID:23378447

beta-carotene isomerase activity (molecular function, GO:0106365)
- D27 (Beta-carotene isomerase D27, chloroplastic): enables, EXP PMID:26503135

calcium channel activity (molecular function, GO:0005262)
- CNGC15B: enables, IDA PMID:27230377
- CNGC15A: enables, IDA PMID:27230377

chitinase activity (molecular function, GO:0004568)
- CHIT5B: enables, IDA PMID:27383628
- CHIT5A: enables, IDA PMID:27383628

cinnamoyl-CoA reductase (NADP+) activity (molecular function, GO:0016621)
- CAD2: enables, ISS
- CCR1: enables, IDA PMID:20876124; enables, ISS
- CCR2: enables, IDA PMID:20876124; enables, ISS

cinnamyl-alcohol dehydrogenase activity (molecular function, GO:0045551)
- CAD1 (Cinnamyl alcohol dehydrogenase 1): enables, EXP PMID:25217505; enables, ISS

coniferyl-alcohol dehydrogenase activity (molecular function, GO:0050268)
- CAD1: enables, EXP PMID:25217505

endochitinase activity (molecular function, GO:0008843)
- CHIT5B: enables, EXP PMID:27383628
- CHIT5A: enables, EXP PMID:27383628

glutamine synthetase activity (molecular function, GO:0004356)
- MTR_2g021255 (Glutamine synthetase): enables, IDA PMID:16136328
- 11427840 (Glutamine synthetase): enables, IDA PMID:21914816

hydrolase activity (molecular function, GO:0016787)
- NFH1: enables, IDA PMID:27383628; enables, IDA PMID:29367305

isoflavone 3'-hydroxylase activity (molecular function, GO:0048000)
- CYP81E9: enables, EXP PMID:14617078

kinase activity (molecular function, GO:0016301)
- LYK3: enables, IDA PMID:20971894

lactoperoxidase activity (molecular function, GO:0140825)
- RIP1 (Peroxidase RIP1): enables, ISS

lipid binding (molecular function, GO:0008289)
- A7KHA7: enables, EXP PMID:33972675

mRNA m(6)A methyltransferase activity (molecular function, GO:0001734)
- MtrDRAFT_AC148918g15v1: enables, ISS

malonyltransferase activity (molecular function, GO:0016420)
- MAT1 (Isoflavonoid malonyl transferase 1): enables, IDA PMID:18419782

methionine adenosyltransferase activity (molecular function, GO:0004478)
- METK (S-adenosylmethionine synthase): enables, ISS

nitrate transmembrane transporter activity (molecular function, GO:0015112)
- MTR_1g009200: enables, IDA PMID:22858636

oxidoreductase activity, acting on paired donors, with incorporation or reduction of molecular oxygen, NAD(P)H as one donor, and incorporation of one atom of oxygen (molecular function, GO:0016709)
- CYP72A68: enables, IDA PMID:23378447
- CYP72A67: enables, IDA PMID:26079384
- CYP72A63: enables, IDA PMID:22128119
- CYP716A12: enables, IDA PMID:23378447; enables, IDA PMID:22039103; enables, IDA PMID:21821776

oxidoreductase activity, acting on the CH-OH group of donors, NAD or NADP as acceptor (molecular function, GO:0016616)
- CCR1: enables, IDA PMID:20876124
- CCR2: enables, IDA PMID:20876124

protein binding (molecular function, GO:0005515)
- CYCLOPS: enables, IPI with UniProtKB:Q6RET7 PMID:17722695; enables, IPI with UniProtKB:Q6RET7 PMID:21692638
- NORK: enables, IPI with UniProtKB:E4NKF8 PMID:26839127
- NFP: enables, IPI with UniProtKB:Q6UD73 PMID:25351493; enables, IPI with UniProtKB:B2MVQ1 PMID:25794934
- RAD1: enables, IPI with UniProtKB:G7L166 PMID:26511916
- LB8: enables, IPI with UniProtKB:B1NY81 (occurs in PO:0003023; happens during response to water deprivation; occurs in cytoplasm) PMID:29868087
- STR2: enables, IPI with UniProtKB:D3GE74 PMID:20453115
- MTR_3g078260 (Rho-like GTP-binding protein): enables, IPI with UniProtKB:Q0GXS4 PMID:25794934
- DMI1: enables, IPI with UniProtKB:G7IBJ4 PMID:27230377; enables, IPI with UniProtKB:A0A072VMJ3 PMID:27230377; enables, IPI with UniProtKB:G7JND3 PMID:27230377
- KPI104: enables, IPI with UniProtKB:A0A072UTP9 PMID:23662629
- MTR_5g019050 (LysM-domain receptor-like kinase): enables, IPI with UniProtKB:Q6UD73 PMID:27129432
- PUB1: enables, IPI with UniProtKB:Q6UD73 PMID:20971894; enables, IPI with UniProtKB:Q8L4H4 PMID:26839127
- VPY: enables, IPI with UniProtKB:A0A396JG59 PMID:26234213
- LYK3: enables, IPI with UniProtKB:E4NKF8 PMID:20971894; enables, IPI with UniProtKB:Q0GXS4 PMID:25351493; enables, IPI with UniProtKB:G7KAT5 PMID:27129432
- CCAMK: enables, IPI with UniProtKB:A7TUE1 PMID:17722695; enables, IPI with UniProtKB:A7TUE1 PMID:21692638
- KPI106: enables, IPI with UniProtKB:A0A0C3VJP4 PMID:23662629; enables, IPI with UniProtKB:A0A072UTP9 PMID:23662629
- KPI111: enables, IPI with UniProtKB:A0A0C3VJP4 PMID:23662629
- EX70I: enables, IPI with UniProtKB:D3J162 PMID:26234213
- NSP2: enables, IPI with UniProtKB:G7L166 PMID:26511916
- RAM1: enables, IPI with UniProtKB:G7JMM0 PMID:26511916; enables, IPI with UniProtKB:G7J1L1 PMID:26511916; enables, IPI with UniProtKB:Q5NE24 PMID:26511916
- CNGC15A: enables, IPI with UniProtKB:Q6RHR6 PMID:27230377
- TF80: enables, IPI with UniProtKB:G7L166 PMID:26511916
- STR: enables, IPI with UniProtKB:A9YWR6 PMID:20453115
- SCP1: enables, IPI with UniProtKB:G7LCV1 PMID:23662629; enables, IPI with UniProtKB:G7LCV7 PMID:23662629
- CAS31: enables, IPI with UniProtKB:G7KGT0 (occurs in PO:0003023; happens during response to water deprivation; occurs in cytoplasm) PMID:29868087
- CP: enables, IPI with UniProtKB:A0A072TH68 PMID:23662629; enables, IPI with UniProtKB:G7LCV1 PMID:23662629

protein histidine kinase activity (molecular function, GO:0004673)
- CRE1: enables, ISS

protein homodimerization activity (molecular function, GO:0042803)
- CYCLOPS: enables, IPI with UniProtKB:A7TUE1 PMID:17722695; enables, IPI with UniProtKB:A7TUE1 PMID:21692638
- STR2: NOT enables, IDA PMID:20453115
- STR: NOT enables, IDA PMID:20453115

protein kinase activity (molecular function, GO:0004672)
- NORK: enables, IDA PMID:26839127

protein serine kinase activity (molecular function, GO:0106310)
- NORK: enables, EXP PMID:26839127
- LYK3: enables, EXP PMID:20971894

pyrroline-5-carboxylate reductase activity (molecular function, GO:0004735)
- MTR_7g090160: enables, IDA PMID:26579138

sequence-specific DNA binding (molecular function, GO:0043565)
- ERN2: enables, IDA PMID:17827349
- ERN3: enables, IDA PMID:17827349
- ERN1: enables, IDA PMID:17827349

sugar transmembrane transporter activity (molecular function, GO:0051119)
- N3: enables, ISS PMID:21107422

terpene synthase activity (molecular function, GO:0010333)
- TPS4: enables, IDA PMID:19249223

thioredoxin-dependent peroxiredoxin activity (molecular function, GO:0140824)
- Q6E2Z6: enables, ISS

translation initiation factor activity (molecular function, GO:0003743)
- MTR_2g018260: enables, ISS

transmembrane transporter binding (molecular function, GO:0044325)
- CNGC15B: enables, IPI with UniProtKB:Q6RHR6 PMID:27230377
- CNGC15C: enables, IPI with UniProtKB:Q6RHR6 PMID:27230377
- CNGC15A: enables, IPI with UniProtKB:Q6RHR6 PMID:27230377

tricyclene synthase activity (molecular function, GO:0102701)
- TPS4: enables, EXP PMID:19249223

ubiquitin protein ligase activity (molecular function, GO:0061630)
- PUB1: enables, IDA PMID:20971894
- LIN (Putative E3 ubiquitin-protein ligase LIN): enables, NAS PMID:19776163
